Organism: Gallus gallus
Source: miEAA, miRBase Cluster precursor

microRNAs (4):
- gga-mir-449a
- gga-mir-449b
- gga-mir-449c
- gga-mir-449d

microRNA set: chrZ 16702080 16704170
